Organism: Candidozyma auris
Source: Gene Ontology annotations
Aspect: molecular function
Evidence codes: IEA electronic annotation

Genes annotated directly (2):
- B9J08_005160: enables, IEA
- CJI97_005244: enables, IEA

Further genes annotated to more specific terms (1):
CJI97_002817

GO term: intramolecular lyase activity
The catalysis of certain rearrangements of a molecule to break or form a ring.
Identifier: GO:0016872
Parent terms: is a isomerase activity
Child terms with annotated genes: inositol-3-phosphate synthase activity (1)
